GO term: norepinephrine:sodium symporter activity
Species: Sus scrofa
Database: Gene Ontology annotations
Description: Enables the transfer of a solute or solutes from one side of a membrane to the other according to the reaction: norepinephrine(out) + Na+(out) + Cl-(out) = norepinephrine(in) + Na+(in) + Cl-(in).
Identifier: GO:0005334
Synonyms: levarterenol transporter activity; noradrenaline transporter activity; norepinephrine transmembrane transporter activity; norepinephrine:sodium:chloride symporter activity; sodium/norepinephrine symporter activity
Parent terms: is a monoamine transmembrane transporter activity; is a sodium:chloride symporter activity
Aspect: molecular function
Evidence codes: IBA biological aspect of ancestor; IEA electronic annotation

Genes annotated directly (1):
- SLC6A2 (solute carrier family 6 member 2): enables, IBA; IEA
